utilization of carbon source: absent (fatty acid)
Candida albicans SC5314, Candida Genome Database phenotype annotations

Parent terms: is a utilization of carbon source: absent

Genes whose perturbation gives this phenotype (1):
- CAT2 (carnitine O-acetyltransferase): null, homozygous diploid, classical genetics PMID:18281597
